CDK17 (cyclin dependent kinase 17)
Homo sapiens, KEA3, ARCHS4.coexp library

Content: genes co-expressed with the kinase across public RNA-seq samples

Co-expressed genes (300):
SV2B, ZBTB1, CD93, ANK2, RASGRP1, TMOD2, G3BP2, OGA, TRIM2, PRKAR1A, TIE1, S1PR1, FLI1, MAP2, DDX5, CCSER2, NAPB, GABRA4, IL6ST, DOK6, DDX6, DOCK10, RUFY3, FLT1, LANCL1,
DLG2, DOCK9, CYTIP, CYLD, SMG1P2, FAT3, PTPRB, QKI, MAPK1, SGTB, RAB6A, CDKN1B, PDE4D, APBB1, TRANK1, RASGRF2, CALCRL, HIVEP2, BTG1, KCNJ9, ZNF365, CYFIP2, MAP1A, RAP2A, KAT6A,
WDFY1, SPTAN1, NDRG4, KDM3A, PPP3R1, RORA, NFAT5, AK5, MCAM, TNFAIP3, NEK7, AGTPBP1, RESF1, APLN, HTR2A, EXOC5, PREPL, HECTD1, TAOK1, KMT2E, UHMK1, GRM5, BTBD1, KIDINS220, SMG1P1,
FAM13B, DIRAS2, PLCB1, DCLK1, STK4, HSPG2, DNM3, ACAP2, DOP1A, MORC3, GPR158, SPOCK2, TGFBR2, STRN, LONRF2, RTN3, CHN1, ARHGEF12, KDR, BRWD1, SLC71A1, USP15, WDFY3, APC, FBXL3,
NR3C1, RASA3, SARAF, CADM2, PIK3R1, SNRK, RAPGEF4, DOCK4, ADD3, ERBIN, RTN1, KIF3C, KIF5A, CAP2, FRYL, LRRC8C, GABRG2, WDR26, USP12, ELK3, BMX, SPCS3, SGIP1, CPEB2, BLTP1,
SHC3, SMCHD1, MTMR6, PLCL1, SPAG9, RAPGEF5, KIAA1549L, MTURN, KLF12, FYN, RICTOR, SERINC1, ZC3H11A, SMG1, PKIA, MMRN2, NIN, UTRN, HPCAL4, BCL6B, ESM1, GRIN2B, RASA2, CDC50A, RGS7BP,
DKK3, ECSCR, CAMK4, HERC1, STK17A, TERF2IP, ETS1, FRMPD4, ATL1, CLEC14A, MMRN1, SYNE1, AKT3, MYO9A, ADGRB3, DPYD, PCGF5, DNAJB14, CALM1, CREG2, EIF4G2, CCDC166, THBS1, EPS15, SYT11,
PGM2L1, ATM, PRKACB, SCN2A, SNAP91, BMP6, LNPEP, CDH5, SMARCA2, CGGBP1, NLK, ARHGAP21, PPP1R16B, APBA2, SETX, CLCN4, SECISBP2L, MAPK8, GUCY1A2, OPA1, ADAM22, USP34, F2R, SCRN1, JAK1,
KLHL2, CDC42SE2, ARAP2, TBC1D15, MDFIC, ATP11B, NDFIP1, PCNX1, ACVRL1, TEK, PJA2, MAP3K5, ANO3, TACC1, OSBPL8, MYCBP2, NAP1L3, PPM1A, ATRNL1, REPS2, ATP2B2, SACS, MBNL1, TRIP12, ATP2B1,
DLGAP1, RNF146, CAMK2A, YPEL5, TTC39CP1, ITGA5, SYT1, CLASP2, MACF1, BMPR2, WSB2, ATG2B, SMG1P3, KCNA2, RAPGEF6, KIF1B, PRNP, MCTP1, PNMA1, ROBO4, BIRC6, KIF5B, GNG2, NELL2, ARPP19,
PELI1, TNPO1, CEP170, RAPGEF2, SHOC2, GNA13, NRSN1, PIK3IP1, PCM1, PARP8, ADGRL4, RAB8B, VPS13C, CLVS2, ESAM, HHIP, RNF11, ZDHHC20, AKAP11, ATP8A1, SPTBN1, CNKSR2, LYST, DGKH, RBFOX1,
DNAJC6, PECAM1, MAP4K5, PIK3CA, PAFAH1B1, PRKCB, SEPTIN7, IDS, RBL2, MYO5A, PSD3, R3HDM2P1, SYN2, RC3H2, SF3B1, ELMOD1, CXCR4, ARPP21, SNAP25, SLC9A6, MAPRE2, KDM7A, PTPRC, CHD1, WDR47
